Gene list: aplasia/hypoplasia of the humerus
Species: Homo sapiens
Database: Harmonizome dataset HPO Gene-Disease Associations
Description: Absence (due to failure to form) or underdevelopment of the humerus. (Human Phenotype Ontology, HP_0006507)
Link: http://compbio.charite.de/hpoweb/showterm?id=HP:0006507
Set type: phenotype
Association: gene-phenotype associations by mapping disease genes to disease phenotypes
Measurement: association by data aggregation

Genes (18):
- AGPS (alkylglycerone phosphate synthase)
- ATP7A (ATPase copper transporting alpha)
- FLNA (filamin A)
- FLNB (filamin B)
- GDF5 (growth differentiation factor 5)
- GNPAT (glyceronephosphate O-acyltransferase)
- GPC6 (glypican 6)
- GSC (goosecoid homeobox)
- IFT122 (intraflagellar transport 122)
- IHH (Indian hedgehog signaling molecule)
- LMBR1 (limb development membrane protein 1)
- NOG (noggin)
- RBM8A (RNA binding motif protein 8A)
- RECQL4 (RecQ like helicase 4)
- RNU4ATAC (RNA, U4atac small nuclear)
- SALL4 (spalt like transcription factor 4)
- TBX3 (T-box transcription factor 3)
- ZIC3 (Zic family zinc finger 3)
